# PLA2G6

Organism: Homo sapiens
Source: Harmonizome dataset Pathway Commons Protein-Protein Interactions
Set type: interacting protein
Association: protein-protein associations from low-throughput or high-throughput protein-protein interaction data
Measurement: association by data aggregation

phospholipase A2, group VI (cytosolic, calcium-independent). The protein encoded by this gene is an A2 phospholipase, a class of enzyme that catalyzes the release of fatty acids from phospholipids. The encoded protein may play a role in phospholipid remodelling, arachidonic acid release, leukotriene and prostaglandin synthesis, fas-mediated apoptosis, and transmembrane ion flux in glucose-stimulated B-cells. Several transcript variants encoding multiple isoforms have been described, but the full-length nature of only three of them have been determined to date. [provided by RefSeq, Dec 2010] (NCBI Entrez Gene Database, 8398)

Genes (5):
MYC, TAF1, MAX, BAG3, E2F1

Link: http://www.ncbi.nlm.nih.gov/gene/8398
